# PMC8021191-pone.0249558.s006.xlsx-Gene sets-INHA DOWN TGFBR3 UP

Organism: Homo sapiens
Source: Enrichr library Rummagene signatures
Set type: gene sets mined from supplementary tables of open-access papers
Resource: https://rummagene.com/

Labelled up (528):
ABCB1, ABCD2, ABCG2, ABHD13, ACAP2, ACER2, ADCY9, ADD3, ADGRF5, ADGRL4, AFAP1, AGL, AHR, AKAP11, ANKRD44, ANKRD50, ANO6, ANTXR2, AOAH, APC, APOLD1, APPL1, ARAP2, ARHGAP15, ARHGAP25,
ARHGAP29, ARHGEF6, ARHGEF9, ARID5B, ARL15, ARSB, ASB2, ASXL2, ATE1, ATP10D, AVPR1A, BBX, BHLHE41, BLTP1, BMP2K, BNC2, BRD10, BTBD8, C8orf44-SGK3, CACNA2D1, CALCRL, CAMK4, CARD6, CASS4, CAV2,
CBL, CCDC69, CCDC80, CCL2, CCR4, CD1D, CD200R1, CD200R1L, CD207, CD226, CD28, CD300E, CD36, CD3G, CD40LG, CD69, CD79B, CD82, CD84, CDKL1, CDKN2A, CDKN2AIP, CDKN2B, CEP120, CEP97,
CERT1, CFAP97, CFL2, CH25H, CHM, CILP, CLEC10A, CLEC9A, CLIC4, CLMP, CLOCK, CMKLR1, CNN3, COL8A1, CORO1C, CPA3, CPEB3, CPED1, CREB1, CREBL2, CREBRF, CRHBP, CRIM1, CSDE1, CSF1R,
CTDSPL, CTNND1, CTSO, CUL5, CWF19L2, CX3CR1, CYBB, CYP27A1, CYP4V2, CYP7B1, CYRIA, CYSLTR1, DAB2, DCUN1D4, DDO, DDR2, DDX6, DENND2C, DENND4A, DENND6A, DMXL1, DNAJB4, DNASE1L3, DOCK10, DOCK11,
DOCK2, DPP8, DPY19L1, DPYD, DYNLT5, DYSF, EDIL3, EDNRA, EEIG2, EFCAB14, EFNB1, EGFR, EGR1, EGR2, EHD4, EIF4E3, ELF1, ELK3, EMP1, ENDOD1, EPB41L3, EPS15, ERAP1, ESR1, ETS1,
EVI2A, EVI2B, EVI5, EXTL3, F8, FAABTP, FAM120B, FAM76A, FAR2, FAT4, FBXL17, FBXL3, FBXO3, FBXO30, FCER1A, FCHO2, FCMR, FCN1, FCN2, FCRL3, FCRL5, FER, FGL2, FGR, FIBIN,
FLI1, FLT3, FMO2, FNDC3A, FOSB, FOXO3, FRMD3, FRMD6, FRS2, FRYL, FYCO1, GAB1, GAB2, GAB4, GABPA, GABRP, GAPT, GATM, GBP1, GBP2, GBP3, GCNT4, GCOM1, GIMAP4, GIMAP6,
GIMAP7, GIMAP8, GIPC2, GIT2, GLCE, GLIPR1, GMFG, GNA14, GNAQ, GNB4, GNG12, GNG2, GNPTAB, GP9, GPC6, GPR174, GPR34, GPR65, GPRIN3, GSN, GTF2A1, GYPC, HACD4, HBEGF, HCFC2,
HECTD1, HERPUD2, HIPK1, HIPK3, HIVEP2, HNMT, HRH2, HSPA4L, HTR7, IDS, IFIT2, IFNAR1, IKZF1, IKZF3, IL10RA, IL16, IL6ST, IL7R, IQGAP1, IRAG2, IRAK2, ITGA1, ITGA2, ITGA4, ITGA6,
ITGAM, ITGB3, ITGB8, ITK, ITM2A, ITPRIP, JADE2, JAK1, JAK2, JDP2, KAT2B, KAT6A, KBTBD2, KCNA3, KCNJ3, KCNMA1, KCNN3, KCTD20, KCTD9, KDR, KDSR, KIDINS220, KIF13A, KITLG, KLF10,
KLF11, KLF6, KLF9, KLHL28, KLRB1, KLRG1, KPNA3, KRT1, LACC1, LAPTM4A, LDLRAD4, LEPROTL1, LHFPL2, LIPA, LONRF3, LPP, LRCH1, LRRC55, LRRC8A, LRRC8C, LXN, MAN1A2, MAPK1, MARCHF8, MB21D2,
MBNL1, MDFIC, MEF2C, MEOX1, METTL14, MGLL, MIB1, MIER1, MNDA, MOB3B, MORC3, MPEG1, MS4A7, MSN, MTM1, MYCBP2, MYOF, MYZAP, N4BP2L1, NBAS, NCOA1, NEDD4, NFATC1, NFE2L2, NID2,
NIPAL2, NLGN4X, NLGN4Y, NMT2, NR1D2, NR3C2, NR4A3, NRROS, NT5E, OGFRL1, OMD, OSTM1, OTUD1, OTUD4, P2RX7, P2RY10, P2RY12, P2RY13, P2RY14, PCGF5, PCM1, PDCD1LG2, PDE5A, PER3, PIK3CA,
PIK3CG, PIK3IP1, PIK3R1, PIP4K2A, PJA2, PKN2, PLA2R1, PLAC8, PLBD1, PLEKHA2, PLEKHO2, PLSCR4, PLXDC2, PLXNC1, PNRC1, POFUT3, POLK, POLR2M, PPP1R12B, PRKACB, PRKCB, PRKCE, PRKG1, PRRX1, PTAR1,
PTGER3, PTGS1, PTPN12, PTPN22, PTPN4, PTPRC, PUM2, PURA, PYHIN1, RAB21, RAB31, RAB8B, RAP2A, RAPGEF2, RASA1, RASA2, RASGRP3, RASGRP4, RB1, RBSN, RCAN1, RCBTB2, REL, RGL1, RGS18,
RGS9, RHBDD1, RIC1, RIN2, RNF11, RNF152, RNF38, ROCK1, ROCK2, RSBN1, SAMHD1, SCAF11, SEC23A, SERINC1, SERTAD2, SGCB, SGK1, SGK3, SH2B3, SH3D19, SH3GLB1, SKIC3, SLC10A6, SLC18A2, SLC2A13,
SLC2A9, SLC30A4, SLC35A1, SLC5A3, SLC8A1, SLC9A9, SLC9B2, SLFN5, SLITRK4, SLITRK5, SLK, SLMAP, SMARCA2, SMC5, SNX18, SNX20, SNX7, SOCS5, SPAG9, SPN, SPOP, SPRED1, SPRY2, SPTBN1, SPTLC3,
SRGN, SSPN, ST8SIA4, STAG1, STAT5B, STEAP4, STK17B, STOM, STRN, STX11, STX12, SULF1, SUSD6, SYDE2, SYNJ1, SYTL4, TBC1D5, TESPA1, TFPI, TGFBR2, THBS1, TIMP4, TIPE3, TLL1, TLR3,
TLR4, TMCC3, TMEM109, TMEM127, TMEM154, TMEM200A, TMEM245, TMTC3, TNFAIP3, TNFSF8, TNIK, TNN, TPSAB1, TPSB2, TRAF6, TRHDE, TRIM13, TRIM23, TRPS1, TSLIG3B, TSPAN12, UGCG, UNC5C, USP12, USP25,
USP6NL, UTP14A, UTP14C, UVRAG, VAMP3, VAV3, VCAM1, WASF2, WDR44, WDR47, WDR7, WDR82, WIPF1, WSCD2, WWTR1, XCR1, ZDHHC20, ZFP1, ZFP36, ZFP36L2, ZFYVE1, ZMAT3, ZNF185, ZNF791, ZNF804A,
ZNF831, ZNFX1, ZYG11B

Study: PMC8021191
